spectrin
Rattus norvegicus, Gene Ontology annotations

Membrane associated dimeric protein (240 and 220 kDa) of erythrocytes. Forms a complex with ankyrin, actin and probably other components of the membrane cytoskeleton, so that there is a mesh of proteins underlying the plasma membrane, potentially restricting the lateral mobility of integral proteins.

Identifier: GO:0008091
Parent terms: is a protein-containing complex; part of cortical actin cytoskeleton
Aspect: cellular component
Evidence codes: IEA electronic annotation; ISO sequence orthology; TAS traceable author statement

Genes annotated directly (7):
- Sptb (spectrin, beta, erythrocytic): part of, IEA; ISO
- Sptan1 (spectrin, alpha, non-erythrocytic 1): part of, TAS PMID:2753883
- Sptbn4 (spectrin, beta, non-erythrocytic 4): part of, IEA; ISO
- Sptbn2 (spectrin, beta, non-erythrocytic 2): part of, TAS PMID:9704016; IEA; ISO
- Spta1 (spectrin, alpha, erythrocytic 1): part of, IEA; ISO
- Sptbn1 (spectrin, beta, non-erythrocytic 1): part of, IEA
- Prkcb (protein kinase C, beta): part of, ISO
